# HOXA4 (homeobox A4)

Organism: Homo sapiens
Source: ChEA3 tissue library, brain
Content: genes co-expressed with the factor in samples of this tissue

Co-expressed genes (300):
HOXA3, HOXB3, HOXA5, HOXB5, RBP1, HOXB2, LA16C-60G3.6, HOXC4, CTB-63M22.1, RPL31, RPS13, RPS21, RP11-621K7.1, CRABP2, LRRC75A, RPL11, PCBP2, RPS8, H3-3A, RPL24, IGDCC3, NACA, RPS2, RPL13, SMARCA4,
RPL10A, RPL32, NOP53, RPL36, RPS20, RPL28, HOXB4, RPSA, RPS29, RP11-476J6.1, RP11-36C20.1, RPL22, RPS26, DEFA9P, AC006386.1, AC012005.1, RPL38, HOXB8, RPS7, NACA4P, COX7C, YBX1, RACK1, RPL14, RPL4,
RPLP0P2, RPS23, AC010970.2, RP11-864N7.2, RP11-134F2.7, RPS17, ZNF90, RP11-452G18.2, RPL7A, PABPN1, RPL18, FAM110A, RPS12P5, RPL23, RPL6, RPL37, SNRPF, CD24, CTC-260E6.7, RP11-587P21.1, RPS6, OR56A7P, JPT1, RANP9, RPL35A,
AC006022.4, RP11-170L3.2, BTF3, RP11-160C18.4, KHSRPP1, RPL5P2, RP5-994D16.11, OR7E121P, RPS16, RP1-281E18.1, XGY1, RP11-338I24.1, MTCO3P46, RP1-107N3.2, MRPS6P4, RP11-393K12.4, MTND4LP21, LRRC30, OR5M14P, RP11-138A23.1, EEF1A1P40, BUB1P1, RPL7AP13, RPL35, OR10AG1,
CYP2A7P1, RPL12P46, HIC2, ELOCP20, RP1-93L7.4, CHEK2P5, SNRPCP18, TRBV24OR9-2, FAM166AP10, MREGP1, RPL17, RP11-647P12.2, RP11-369K17.2, UGT1A13P, MTND5P34, RPL17-C18orf32, FAM231C, RP3-354N19.1, RPL5P29, AC017019.1, CSTP2, CTD-2151L9.2, RP11-960H2.1, RPL34P29, GU182343.7,
GDAP1L1, OR7H2P, RP3-393B19.1, KRTAP23-1, AC074033.1, RP11-499P1.1, IGHV3OR16-6, CRYGGP, OR6C69P, DEFB128, RP1-202I21.3, MAGEB5, DEFB110, TRBV22OR9-2, NPAP1P7, RP1-232L24.5, CYB5AP5, AC006445.1, GATC, LCE2D, NIP7P1, RP11-1396O13.14, RP11-536C10.21, FTLP18, MTATP6P30,
PRELID3BP2, CYP46A4P, RP11-541G7.4, WI2-88277B6.1, MTCYBP6, OR5H1, CTD-2331H12.9, RP13-34L8.8, RP11-775E10.1, RP11-113C12.8, FCF1P9, AC015818.6, PLCE1P1, RP11-529O20.2, RP11-143N13.4, IGHV1-68, AC027124.3, RPL13A, IGHV3OR16-16, IGHV1-12, IGLV3-7, RP11-317O24.3, RP11-408E5.8, HMGN1P32, HPRT1P3,
PTP4A1P5, AC005042.1, AC006499.9, AC008622.1, AC010518.2, AC011380.1, AC012363.1, AC016734.1, AC022210.1, AC026449.1, AC055866.1, AC063956.1, AC063956.2, AC069499.1, AC073130.2, AC098784.1, AC104581.1, AC105009.1, AL135842.1, AL138751.1, AL158839.1, AL162426.1, AL356135.1, AP001888.1, CH17-184J24.5,
CR759815.1, CR847794.1, CT476828.15, CT476828.7, CT476828.8, GU182339.12, GU182339.6, GU182343.5, GU182347.12, GU182352.6, GU182354.3, GU182354.5, GU182358.3, IGHD1-1, IGHD1-14, IGHD1-20, IGHD1-26, IGHD1-7, IGHD1OR15-1A, IGHD1OR15-1B, IGHD2-15, IGHD2-2, IGHD2-21, IGHD2-8, IGHD3-16,
IGHD3-22, IGHD3-3, IGHD3-9, IGHD4-11, IGHD4-17, IGHD4-23, IGHD4-4, IGHD4OR15-4A, IGHD4OR15-4B, IGHD5-12, IGHD5-18, IGHD5-24, IGHD5-5, IGHD5OR15-5A, IGHD5OR15-5B, IGHD6-13, IGHD6-19, IGHD6-25, IGHD6-6, IGHD7-27, IGHVIII-22-2, MICG, NMTRS-TGA3-1, RP1-66C13.2, RP11-145M9.2,
RP11-157B13.10, RP11-324E6.8, RP11-467N20.8, RP4-655C5.7, RP6-166C19.18, RP6-166C19.23, TEX28P1, TEX28P2, TRBD1, TRDD1, TRDD2, TRDD3, USP9YP24, VN1R105P, WI2-1043J20.1, XXBAC-BCX105G6.11, ZNF736P12Y, GU182353.5, GU182355.5, ELOCP12, ELOCP6, IGHJ1P, IGHD2OR15-2A, IGHD2OR15-2B, IGLV3-30,
GU182360.3, RP11-1437A8.2, RP11-395E19.5, RP11-586K12.7, CTD-3216D2.4, KRT18P53, AL049872.1, AC018902.1, TSPY18P, TSPY19P, RP11-564H18.1, TSPY16P, AC007322.5, REXO1L9P, CH17-184J24.3, CH17-184J24.4, CH17-220P3.1, CH17-220P3.2, CH17-220P3.3, RP11-453N3.7, RP5-1021I20.7, IGKV2-36, TRBJ2-1, RP11-552E4.4, RP11-541H12.1
